# Leber hereditary optic neuropathy

Organism: Homo sapiens
Source: Orphanet rare diseases and associated genes

A rare hereditary optic neuropathy characterized by sudden onset, painless central vision loss, loss of retinal ganglion cells and optic atrophy.

Associated genes (12):
- MT-ND4L (mitochondrially encoded NADH 4L dehydrogenase): disease-causing germline mutation(s), PMID:20301353
- MT-ND2 (mitochondrially encoded NADH dehydrogenase 2): disease-causing germline mutation(s), PMID:20301353
- DNAJC30 (DnaJ heat shock protein family (Hsp40) member C30): disease-causing germline mutation(s) (loss of function), PMID:33465056
- MT-CYB (mitochondrially encoded cytochrome b): disease-causing germline mutation(s), PMID:20301353
- MT-ND5 (mitochondrially encoded NADH dehydrogenase 5): disease-causing germline mutation(s), PMID:20301353
- MT-ATP6 (mitochondrially encoded ATP synthase 6): disease-causing germline mutation(s), PMID:20301353
- MT-ND1 (mitochondrially encoded NADH dehydrogenase 1): disease-causing germline mutation(s), PMID:20301353
- MT-CO1 (mitochondrially encoded cytochrome c oxidase I): candidate gene tested, (not yet assessed) PMID:1322638
- MT-CO3 (mitochondrially encoded cytochrome c oxidase III): disease-causing germline mutation(s), PMID:20301353
- MT-ND6 (mitochondrially encoded NADH dehydrogenase 6): disease-causing germline mutation(s), PMID:20301353
- MT-ND4 (mitochondrially encoded NADH dehydrogenase 4): disease-causing germline mutation(s), PMID:20301353
- NDUFS2 (NADH:ubiquinone oxidoreductase core subunit S2): disease-causing germline mutation(s), PMID:28031252

Identifier: ORPHA:104
Parent terms: is a Mitochondrial oxidative phosphorylation disorder due to a point mutation of mitochondrial DNA; is a Hereditary optic neuropathy
